gga-miR-6578-3p
Gallus gallus, miRDB v6.0

Method: targets predicted by MirTarget, scored from 50 to 100; a score above 80 is most likely real

Predicted targets, score 80 to 90 (54):
ATP2C1, BCAT1, BCL11A, CLVS2, CREM, ECI1, FAM171A1, FAM78B, FOXO6, GRIA4, GRID1, GRID2, HOMER1, IFNAR1, LCOR, LDB3, LRIG1, LRRK2, MAPK8IP1, MBNL1, MTMR6, MYRIP, NDST1, NKD1, OGFRL1,
OXSR1, PAPD5, PATZ1, PCASP2, PHC3, PLXNA4, POFUT1, PPP2R2D, PTGER3, RAB35, RAPGEF5, RASA2, RBM20, RDH14, RECK, REV1, SDC2, SEMA6D, SESN3, SFRP4, SLITRK1, SMURF2, SRPRA, SSH1, TBX2,
TMPRSS2, TRIM23, TTPAL, USP9

Predicted targets, score 90 to 100 (21):
- MEOX2 (mesenchyme homeobox 2)
- VAT1L (vesicle amine transport 1 like)
- BMP2K (BMP2 inducible kinase)
- LIPI (lipase I)
- JMJD1C (jumonji domain containing 1C)
- TMEM98 (transmembrane protein 98)
- IKZF3 (IKAROS family zinc finger 3)
- MYO7B (myosin VIIB)
- GRIA2 (glutamate ionotropic receptor AMPA type subunit 2)
- ZFP36L1 (ZFP36 like 1 zinc finger CCCH-type)
- KRAS (KRAS proto-oncogene, GTPase)
- PRKCI (protein kinase C iota)
- SPIN1 (spindlin 1)
- CTBPL (C-terminal binding protein like)
- PIM3 (pim-3 oncogene)
- SLC33A1 (solute carrier family 33 member 1)
- C6orf132 (chromosome 6 open reading frame 132)
- SRL (sarcalumenin)
- RREB1 (ras responsive element binding protein 1)
- DEAF1 (DEAF1 transcription factor)
- FARP1 (FERM, ARH/RhoGEF and pleckstrin domain protein 1)

Transcript models since retired from RefSeq, score 80 or more (29):
- XM_015280240
- XM_015291941
- XM_015291942
- XM_015289010
- XM_015291943
- XM_015299505
- XM_015299501
- XM_015291944
- XM_015299503
- XM_015274336
- XM_015299502
- XM_015288544
- XM_015277561
- XM_015293981
- XM_015274341
- XM_015281265
- XM_015273531
- XM_015291945
- XM_015291940
- XM_015291947
- XM_015272641
- XM_015299500
- XM_015284587
- XM_015274333
- XM_015272640
- XM_015273517
- XM_015296458
- XM_015273506
- XM_015291937
